postsynaptic intermediate filament cytoskeleton organization
Canis lupus familiaris, Gene Ontology annotations

A process that is carried out at the cellular level which results in the assembly, arrangement of constituent parts, or disassembly of cytoskeletal structures comprised of intermediate filament and their associated proteins in the postsynaptic cytoskeleton.

Identifier: GO:0099185
Parent terms: is a intermediate filament cytoskeleton organization; is a postsynaptic cytoskeleton organization
Aspect: biological process
Evidence codes: IEA electronic annotation

Genes annotated directly (3):
- INA (internexin neuronal intermediate filament protein alpha): involved in, IEA
- NEFH (neurofilament heavy chain): involved in, IEA
- NEFL (neurofilament light chain): involved in, IEA
